# Saccadic smooth pursuit

Organism: Homo sapiens
Source: DisGeNET, all sources
Class: Finding

Score 0.1 to 0.3 (22):
ATP2B3, CACNA1A, TPP1, ATN1, FMR1, GJB1, PRKCG, PSEN1, PLA2G6, CACNA1G, RUBCN, STUB1, SETX, PMPCA, ZFYVE26, PIK3R5, ANO10, MSTO1, SCYL1, ALS2, SPG11, UNC80

UMLS: C1836479
